# ARPC3

Organism: Homo sapiens
Source: Enrichr library BioPlex 2017
Set type: proteins that physically interact with the named protein or belong to its complex
Resource: http://bioplex.hms.harvard.edu/

Genes (12):
GALT, ARPC2, LRCH2, ACTR3B, ACTR3, DOCK7, DOCK8, ARPC5, ARPC5L, ACTR2, ARPC1A, CLUH
